Set: growth factor activity
Species: Homo sapiens
Database: Harmonizome dataset GO Molecular Function Annotations 2015
Description: The function that stimulates a cell to grow or proliferate. Most growth factors have other actions besides the induction of cell growth or proliferation. (Gene Ontology, GO_0008083)
Link: http://amigo.geneontology.org/amigo/term/GO:0008083
Set type: molecular function

Genes (160):
ADA2, AGT, AMBN, AMELX, AMH, ANGPTL3, AREG, ARTN, BDNF, BMP1, BMP10, BMP15, BMP2, BMP3, BMP4, BMP5, BMP6, BMP7, BMP8A, BMP8B, BTC, CCN2, CCN3, CCN6, CD320,
CDNF, CLCF1, CLEC11A, CNTF, CRIPTO, CSF1, CSF2, CSF3, CSPG5, CXCL1, CXCL12, DKK1, EFEMP1, EGF, ENDOU, EPGN, EREG, F2, FGF1, FGF10, FGF11, FGF12, FGF13, FGF14, FGF16,
FGF17, FGF18, FGF19, FGF2, FGF20, FGF21, FGF22, FGF23, FGF3, FGF4, FGF5, FGF6, FGF7, FGF8, FGF9, GDF1, GDF10, GDF11, GDF15, GDF2, GDF3, GDF5, GDF6, GDF7, GDF9,
GDNF, GFER, GH1, GKN1, GMFB, GMFG, GPI, GRN, HBEGF, HDGF, HDGFL3, HGF, IGF1, IGF2, IL10, IL11, IL12A, IL12B, IL2, IL3, IL34, IL4, IL5, IL6, IL7,
IL9, INHA, INHBA, INHBB, INHBC, INHBE, JAG1, JAG2, KITLG, LACRT, LEFTY1, LEFTY2, LEP, LIF, MACC1, MANF, MDK, MIA, MSTN, NDP, NENF, NGF, NODAL, NRG1, NRG2,
NRG3, NRG4, NRTN, NTF3, NTF4, NUDT6, OGN, OSGIN1, OSM, PDGFA, PDGFB, PDGFC, PDGFD, PGF, PPBP, PROK1, PSPN, PTN, RABEP1, RABEP2, REG1A, TFF1, TGFA, TGFB1, TGFB2,
TGFB3, THBS4, THPO, TIMP1, TYMP, VEGFA, VEGFB, VEGFC, VEGFD, VGF
